Organism: Homo sapiens
Source: Harmonizome dataset HPO Gene-Disease Associations
Set type: phenotype
Association: gene-phenotype associations by mapping disease genes to disease phenotypes
Measurement: association by data aggregation

Genes (13):
ACVR1 COL11A1 FLNB GLB1 INPPL1 LBR NSDHL PRKAR1A RPS19 SLC26A2 SOX2 SOX9 SUMF1

Gene set: aplasia/hypoplasia of the vertebrae
Link: http://compbio.charite.de/hpoweb/showterm?id=HP:0008515
